Organism: Caenorhabditis elegans
Source: WormEnrichr library GO Molecular Function AutoRIF Predicted zscore
Set type: genes predicted for the term from their co-expression with genes already linked to it

Genes (200):
aat-5 abts-3 ace-2 acy-1 acy-3 aex-3 ampd-1 arcp-1 atgp-1 atln-2 avr-14 avr-15 bam-2 bar-1 bug-1 C14A4.12 C26D10.6 C34F6.10 camt-1 catp-7 cca-1 ccb-1 ccch-1 cccp-1 ceh-18
cest-26 ckr-2 cla-1 clh-2 clip-1 cpna-5 crim-1 dgk-1 dgk-5 DH11.5 dlk-1 dmsr-1 dop-2 dop-5 dyc-1 dyn-1 egl-10 egl-15 egl-19 egl-44 egl-8 exc-5 exp-2 F10E7.9 F21D12.3
F28C1.3 F28E10.1 F32B5.6 F32B5.7 F46G10.2 feh-1 frm-1 frm-3 gar-2 gbb-1 gbb-2 gcy-28 gei-1 gem-1 gfrl-1 gid-2 gpcp-1 gsa-1 H10E21.5 H11E01.3 hda-4 hif-1 hlh-30 ida-1 ilcr-1
inx-1 ist-1 itx-1 jnk-1 jph-1 K02A6.3 K03A11.5 K05F1.6 kcc-2 kcnl-1 kin-1 kin-2 kin-29 kin-36 klp-4 lec-3 lev-10 lfi-1 lgc-39 lim-9 lin-14 lin-18 lin-2 marc-5 mca-2
mec-1 mef-2 mfsd-6 mgl-2 mig-39 mlk-1 mpz-1 mrp-1 nca-2 ncr-1 ncs-2 ncx-2 ncx-4 nep-11 nep-2 nep-21 nep-26 nfki-1 nhr-1 nhr-14 nhr-3 nhr-45 nhr-88 npr-28 nrx-1
pde-4 pde-6 pdfr-1 pef-1 pes-7 pitp-1 plc-1 ptl-1 ptp-1 ptp-3 qui-1 ras-1 rbf-1 rga-5 rgs-6 rhgf-1 rig-6 rpm-1 rpy-1 rskn-2 saeg-1 scd-2 sem-4 shl-1 sipa-1
slo-1 slo-2 sma-9 snt-4 soc-2 spv-1 T12A7.2 T13H5.1 T19D12.6 T23F2.2 T28D6.4 T28D6.5 tag-180 tat-2 tax-6 tmc-1 tom-1 tpa-1 tps-1 trk-1 unc-1 unc-10 unc-103 unc-104 unc-13
unc-14 unc-16 unc-18 unc-2 unc-36 unc-41 unc-43 unc-49 unc-53 unc-64 unc-68 unc-7 unc-73 unc-77 unc-79 unc-80 unc-82 unc-83 unc-9 unk-1 vhp-1 wdr-62 Y34B4A.4 ZC581.9 zfh-2

Gene set: phosphoric diester hydrolase activity (GO:0008081)
